# protein localization to Golgi apparatus

Organism: Candida albicans SC5314
Source: Gene Ontology annotations
Aspect: biological process
Evidence codes: IBA biological aspect of ancestor; IEA electronic annotation

A process in which a protein is transported to, or maintained in, a location within the Golgi apparatus.

Genes annotated directly (3):
- ARL3 (Arf family GTPase): involved in, IBA
- CAALFM_C202000WA (uncharacterized protein): acts upstream of or within, IEA
- SYS1 (Sys1p): involved in, IBA

Identifier: GO:0034067
Synonyms: protein localisation in Golgi apparatus; protein localization in Golgi apparatus
Parent terms: is a protein localization to organelle
